# absence epilepsy

Organism: Xenopus tropicalis
Source: Alliance of Genome Resources disease annotations
Evidence codes: IEA electronic annotation

An electroclinical syndrome characterized by the occurrence of generalized onset seizures that cause lapses in awareness, begin and end abruptly, typically last only a few seconds and are associated with abnormal spike-wave discharges as seen by electroencephalogram.

Associated genes (5):
- ywhaz (tyrosine 3-monooxygenase/tryptophan 5-monooxygenase activation protein zeta): marker via orthology, IEA based on Ywhaz (Rno)
- cacna1a (calcium channel, voltage-dependent, P/Q type, alpha 1A subunit): implicated via orthology, IEA based on cacna1aa (Dre)
- npy5r (neuropeptide Y receptor Y5): implicated via orthology, IEA based on Npy5r (Rno)
- npy (neuropeptide Y): implicated via orthology, IEA based on NPY (Hsa), Npy (Rno)
- grin2b (glutamate receptor, ionotropic, N-methyl D-aspartate 2B): implicated via orthology, IEA based on Grin2b (Rno)

Further genes annotated to more specific terms (33):
- brd2 (bromodomain containing 2)
- cacna1h (calcium channel, voltage-dependent, T type, alpha 1H subunit)
- cacng2 (calcium channel, voltage-dependent, gamma subunit 2)
- cacng3 (calcium channel, voltage-dependent, gamma subunit 3)
- cilk1 (ciliogenesis associated kinase 1)
- clcn2 (chloride voltage-gated channel 2)
- cntn2 (contactin 2)
- dgkd (diacylglycerol kinase delta)
- efhc1 (EF-hand domain (C-terminal) containing 1)
- gabra1 (gamma-aminobutyric acid (GABA) A receptor, alpha 1)
- gabrb3 (gamma-aminobutyric acid (GABA) A receptor, beta 3)
- gabrg2 (gamma-aminobutyric acid (GABA) A receptor, gamma 2)
- glud1 (glutamate dehydrogenase 1)
- grik1 (glutamate receptor, ionotropic, kainate 1)
- hcn1 (hyperpolarization activated cyclic nucleotide gated potassium channel 1)
- htr7 (5-hydroxytryptamine (serotonin) receptor 7, adenylate cyclase-coupled)
- kcna1 (potassium channel, voltage gated shaker related subfamily A, member 1)
- kcnj10 (potassium inwardly rectifying channel subfamily J member 10)
- lgi1 (leucine-rich, glioma inactivated 1)
- lgi4 (leucine-rich repeat LGI family member 4)
- lig1 (ligase I, DNA, ATP-dependent)
- marchf6 (membrane associated ring-CH-type finger 6)
- mmp9.2 (matrix metallopeptidase 9 gene 2)
- nefh (neurofilament heavy chain)
- prkd1 (protein kinase D1)
- rapgef2 (Rap guanine nucleotide exchange factor 2)
- samd12 (sterile alpha motif domain containing 12)
- slc2a1 (solute carrier family 2 (facilitated glucose transporter), member 1)
- stard7 (StAR related lipid transfer domain containing 7)
- tbc1d24 (TBC1 domain family member 24)
- tbc1d24.2 (TBC1 domain family, member 24, gene 2)
- tnrc6a (trinucleotide repeat containing 6A)
- yeats2 (YEATS domain containing 2)

Identifier: DOID:0070309
Synonyms: absence epilepsies; absence seizure; Absence Seizure Disorder; Absence Seizure Disorders; absence seizures; GENERALIZED NON-MOTOR (ABSENCE) SEIZURE
Parent terms: is a electroclinical syndrome
Child terms with annotated genes: childhood electroclinical syndrome (17); adolescence-adult electroclinical syndrome (18)
